# natural killer cell differentiation

Organism: Sus scrofa
Source: Gene Ontology annotations
Aspect: biological process
Evidence codes: IBA biological aspect of ancestor; IEA electronic annotation; ISS sequence or structural similarity

The process in which a relatively unspecialized cell acquires the specialized features of a natural killer cell.

Genes annotated directly (3):
- STAT5A (signal transducer and activator of transcription 5A): involved in, ISS
- AXL (AXL receptor tyrosine kinase): involved in, IBA
- STAT5B (signal transducer and activator of transcription 5B): involved in, ISS

Genes annotated directly: involved in, IEA (6):
PBX1 TOX RABL3 NFIL3 PTPRC SLAMF1

Identifier: GO:0001779
Synonyms: NK cell differentiation
Parent terms: is a lymphocyte differentiation; is a natural killer cell activation
